Organism: Rattus norvegicus
Source: Alliance of Genome Resources disease annotations
Evidence codes: IEA electronic annotation

Associated genes (3):
- Clcn3 (Cl-/H+ antiporter 3): implicated via orthology, IEA based on GEF1 (Sce)
- Clcn5 (Cl-/H+ antiporter 5): implicated via orthology, IEA based on Clcn5 (Mmu), GEF1 (Sce)
- Clcn4 (Cl-/H+ antiporter 4): implicated via orthology, IEA based on GEF1 (Sce)

Further genes annotated to more specific terms (1):
- Ocrl (OCRL, inositol polyphosphate-5-phosphatase)

Disease: Dent disease
A renal tubular transport disease that is characterized by tubular proteinuria, hypercalciuria, calcium nephrolithiasis, nephrocalcinosis and chronic kidney failure.
Identifier: DOID:0050699
Synonyms: Dent's disease; X-linked hypercalciuric nephrocalcinosis
Parent terms: is a X-linked recessive disease; is a renal tubular transport disease; is a nephrolithiasis
Child terms with annotated genes: Dent disease 1 (1); Dent disease 2 (1); low molecular weight proteinuria with hypercalciuric nephrocalcinosis (3)
